Organism: Homo sapiens
Source: Harmonizome dataset DISEASES Text-mining Gene-Disease Association Evidence Scores
Set type: disease
Association: gene-disease associations from automated text-mining of biomedical literature
Measurement: association by text-mining

Genes (132):
PGF, HP, HPR, IFI30, NUDCD2, TCEAL4, SERPINH1, DSPP, MYL7, EHD4, BZW1, SULT1B1, TLR4, PKIB, PTGES, GNRH1, SDC1, TLR1, DDHD2, ARHGEF2, GOT1, PSTPIP2, GOT2, FOXRED1, CXCL8,
KCTD11, PTGS2, CD79A, CD4, S100A14, GNPTG, SUCLG2, GPLD1, MYO1E, PTGES3, IL1B, NCAM1, PTGER2, TLR6, GZMK, PXDN, GIN1, OXTR, GPC3, GGCT, FBXO42, IGF1, SLC43A2, GPX3, MIB2,
ADD3, PTGES2, PDZK1, MAPK10, NCS1, MGAM, CXCL1, DPEP1, KAT8, LY96, OR10T2, HRC, SELPLG, IL1A, STIL, CXCL5, IGLV5-52, ALB, ADD2, HLA-DQB1, SEMA6C, CD3E, TNF, GPR83, TLR2,
NPTXR, TIRAP, IL1R2, CD68, TSPO, SLC67A1, GRHL1, S100A8, EHF, CKMT1A, CKMT2, OR6B2, IGFBP2, GGT1, MX2, CRP, CKMT1B, CLDN11, ISG20, CD163, PGR, LST1, FPGS, IFIH1, PTGER4,
PRDX6, B3GAT1, IFNG, ATP1A1, GNLY, IL1RN, S100A9, CKB, PTGIS, IL6, TXNL4B, OR10K1, SIRPA, ITGAL, SELL, TTR, PER2, GYPC, SPTB, S100A12, IL1R1, CHRFAM7A, CKM, INS, DNASE1,
PTGIR, TBX1, GUSB, ESR1, HLA-B, NGF, MPO

Gene set: endometritis
